Organism: Homo sapiens
Source: Enrichr library PhenGenI Association 2021
Set type: genes mapped to variants associated with a trait
Resource: https://www.ncbi.nlm.nih.gov/gap/phegeni

Genes (169):
SLC15A5, RPL36AP40, KCNG2, ERG, MIR548F4, COL4A1, UBA52P1, PPP1R2P8, NAE1, PIGC, NPVF, PPP1R3A, FTLP17, DAB1, RPL5P21, PTPRD, NEFHP1, CXCL5, PLPPR5, AKR1B10P2, RNA5SP337, RPL26P14, SCGB3A2, CHST10, OSCP1,
OMA1, SNX19, GAPDHP64, CACNB2, GPR101, LINC00548, CSGALNACT1, UTRN, TSNAX-DISC1, ANK2, OR7H2P, INTS10, SLC2A1-DT, PABPC1P2, ATP5MGP4, GALNT18, ZBED5, ZWINT, MRPL57P6, LINC00332, DDHD1, FAM32DP, ATP5F1AP4, RAC1P4, SV2B,
TRL-TAA1-1, PPBP, ANO5, MIR302F, VKORC1P2, LOC101927066, TUBB6P1, TMEM114, TTC4P1, RPSAP35, CRADD, IL4R, TRY-GTA12-1, EIF3EP2, PARP8, HMGB1P36, NMRK1, DRC8, NFKB1, LINC01359, RAB36, DSC3, C9orf40, CTDP1, EMB,
GPATCH4, AKAP6, PYHIN1, RNA5SP188, NFE2L3, ZDHHC14, KCNH5, FOXP1, NTM, CNTNAP2, TTC24, CADM1, RBM48P1, EPB41L3, INTU, GCG, LOC101927998, DOCK5, RRAGC, SPAG9, HDAC9, OSTF1, ATP6V0D2, GTF3AP4, MIR148A,
KC6, FLJ33534, DROSHA, TNS1, SYT1, CDH7, LHX9, CFAP144, LINC01491, EGLN3P1, GUSBP1, AGXT2, SRIP1, DISC1, CARNMT1, RBM28, RNA5SP433, PLXNC1, VENTXP7, HNRNPA1P55, OTX2P1, PAX9, MIR548AG1, SLC7A13, RPS3AP46,
RPS15AP20, FTH1P5, CCNG1, MRPL11P3, NT5C3AP1, MRPS35P3, SEMA6A, RPL17P45, DCLK2, TOB1-AS1, OR7K1P, WFDC1, LUZP2, LINC01484, RPL21P110, CYB5AP5, LINC01122, RPL18AP17, MIR548P, THEMIS, RNY4P22, NKX2-8, NMS, AMY1C, CTNNA3,
ARHGAP18, MKKS, EIF4G2, NEK7, PLCB4, CXCL1, TRIO, SUCO, SPINK1, RPS26P51, LOC101928223, SMIM30, ERC2, SNORD97, HUS1, MIR3924, SLC39A8, HMGN1P19, MIR6841

Gene set: Blood Vessels
